Organism: Xenopus laevis
Source: Alliance of Genome Resources disease annotations
Evidence codes: IEA electronic annotation

Associated genes (1):
- ift43.L (intraflagellar transport 43 L homeolog): implicated via orthology, IEA based on IFT43 (Hsa)

Disease: retinitis pigmentosa 81
A retinitis pigmentosa that has material basis in homozygous mutation in the IFT43 gene on chromosome 14q24.
Identifier: DOID:0080292
Synonyms: RP81
Parent terms: is a autosomal recessive disease; is a retinitis pigmentosa
